# peroxisomal membrane transport

Organism: Homo sapiens
Source: Gene Ontology annotations
Aspect: biological process
Evidence codes: NAS non-traceable author statement

The directed movement of substances to, from or across the peroxisomal membrane.

Genes annotated directly (1):
- ABCD1 (ATP binding cassette subfamily D member 1): involved in, NAS PMID:8441467

Further genes annotated to more specific terms (22):
ABCD2, ABCD3, ABCD4, LONP2, PEX1, PEX10, PEX12, PEX13, PEX14, PEX16, PEX19, PEX2, PEX26, PEX3, PEX39, PEX5, PEX5L, PEX6, PEX7, RAB8B, TRIM37, USP9X

Identifier: GO:0015919
Parent terms: is a peroxisomal transport
Child terms with annotated genes: long-chain fatty acid import into peroxisome (4); protein import into peroxisome matrix (16); protein import into peroxisome membrane (6)
